hsa-miR-129-3p
Homo sapiens, Harmonizome dataset TargetScan Predicted Nonconserved microRNA Targets

Link: http://www.targetscan.org/cgi-bin/targetscan/vert_70/targetscan.cgi?mirg=hsa-miR-129-3p
Set type: microRNA
Association: target gene-microRNA associations predicted using nonconserved miRNA seed sequences
Measurement: association by computational motif search

Genes (259):
HS2ST1, WDFY4, TMEM225B, COQ3, MCM8, ACAP2, POTEC, TXLNB, S100Z, FAM120AOS, PIKFYVE, KRT26, GPR160, ABITRAM, TCP11L1, PYGL, FXYD3, EIF2AK3, P2RX7, CYYR1, SNTN, KCNJ1, TASL, ADAM8, CCR6,
ZNF350, TNFRSF11A, B3GNT7, RPGR, CTSH, NRG1, MAN1A1, PHETA1, FCAR, RGS16, BPI, GBP5, CYB561A3, MGAM, STYK1, CD226, CXCL6, TRPM6, RRM2B, SCARF1, SERBP1, AGMAT, MYO1B, RTN3, RAD23A,
GOLPH3L, IL12B, PIN4, SNRPE, CLEC1A, TM2D2, YBEY, SPEF2, COL9A1, TMF1, GNPDA1, ARHGAP31, LHFPL2, CHRNA3, RNF216, IL17A, BNIP5, PRPF31, LOC100505549, UGT3A2, TRIM21, HEATR1, L3HYPDH, IFT54, CCDC102B,
BMPER, GPKOW, ELOVL2, ATP5MC3, ZCRB1, PROP1, C9orf152, ESD, ALKBH1, P2RY14, PLN, ENOSF1, WFDC13, MRPS27, POLG, MCM4, TAX1BP3, MCPH1, GFOD1, PDRG1, DUSP3, CACNA1S, AURKA, TLR10, RPAIN,
AKAP3, PPP1R16A, TMEM119, KIDINS220, RAB8B, NR3C1, SYK, CAMLG, H2BC21, C1orf141, LPAR3, COX20, ERO1B, SNX15, GPR4, APLNR, CLEC1B, FAM8A1, PTAR1, ZKSCAN8P1, PLEKHH3, CHST14, ZNF589, RSPH4A, KRT74,
HEY1, SH3RF1, MKI67, C1QTNF3, HSPH1, LZTFL1, POLR2M, TRHDE, FMNL2, MYO5B, ACADM, KHK, ZBBX, GCOM1, RILPL1, TMEM161B, DKK2, THEMIS, LINC02898, CHN2, POLK, CCDC59, ZNF790, FCRL5, PROSER2,
MTMR10, NRK, SIN3A, SP100, HCFC2, VPS13B, CSPG4, MARCHF3, MIMS2, RB1, BMP2K, RSPO1, WDR89, FPR3, RPS6KB2, MATCAP2, CYP19A1, CRBN, SUPT7L, ZBTB8B, CABP4, HHAT, CIMAP3, AKAP19, POP1,
IL17D, FAM185A, HFM1, EGLN3, AK4, CCNJ, SCD5, CA5B, SOSTDC1, CHML, ZNF507, DDX20, PDCD2, F5, ZNF554, RASSF4, LITAF, PIK3C3, FBXO4, CSTF2T, KLK15, CRISP2, C17orf58, SLC18A1, PIK3AP1,
FERRY3, ZNF417, DPH2, ENTPD3, HSPA9, DIPK2B, ERC2, TCF7, CARTPT, MSL1, TDRD6, TPRX1, TBC1D8B, GCC1, SLC10A2, TCHP, XKR4, ZNF587, STRN, LZTS1, VSIG10L, FAM78A, RBM43, PKN2, TSEN2,
RDH10, ACLY, EYA2, RPP30, GJA1, ZDHHC9, SDE2, SOX10, SYTL5, MUC21, PRKCH, SYT9, CNKSR1, FAH, RHEB, CALCOCO2, GAL3ST3, POMK, VPS39, HSPA4, ZNF514, HINT3, ITSN2, TMPO, CBX2,
TNFAIP8L2-SCNM1, RGS21, NSD3, NFATC4, DNASE2, EGR2, SCNM1, ARL6, PDE5A
